Organism: Canis lupus familiaris
Source: Gene Ontology annotations
Aspect: biological process
Evidence codes: IBA biological aspect of ancestor; IEA electronic annotation; ISS sequence or structural similarity

Genes annotated directly (1):
- ALCAM (activated leukocyte cell adhesion molecule): involved in, IEA; ISS

Genes annotated directly: involved in, IBA (13):
- AMIGO1 (adhesion molecule with Ig like domain 1)
- AMIGO2 (adhesion molecule with Ig like domain 2)
- AMIGO3 (adhesion molecule with Ig like domain 3)
- CCDC141 (coiled-coil domain containing 141)
- CEACAM18 (CEA cell adhesion molecule 18)
- CRB1 (crumbs cell polarity complex component 1)
- CRB2 (crumbs cell polarity complex component 2)
- DNER (delta/notch like EGF repeat containing)
- IGSF23 (immunoglobulin superfamily member 23)
- OPCML (opioid binding protein/cell adhesion molecule like)
- PVR (PVR cell adhesion molecule)
- SELE (selectin E)
- SELL (selectin L)

Genes annotated directly: involved in, IEA (18):
ADGRL1, CADM1, CBLN1, CRTAM, CXADR, DLK1, DLL3, GRID2, IGSF21, ITGAL, NECTIN1, NECTIN4, NLGN1, NOTCH3, TENM1, TENM2, TENM3, TENM4

Genes annotated directly: involved in, IBA; IEA (7):
CD6 JAML NECTIN3 SCARF1 CEACAM20 SCARF2 DLK2

GO term: heterophilic cell-cell adhesion
The attachment of an adhesion molecule in one cell to a nonidentical adhesion molecule in an adjacent cell.
Identifier: GO:0007157
Parent terms: is a cell-cell adhesion
